Organism: Arabidopsis thaliana
Source: Gene Ontology annotations
Aspect: biological process
Evidence codes: IMP mutant phenotype

Genes annotated directly (1):
- FNR1 (ferredoxin-NADP[+]-oxidoreductase 1): acts upstream of or within, IMP PMID:29443418

Further genes annotated to more specific terms (27):
ABCB25 ACDO1 AT1G10657 AT2G35260 AT3G22690 AT3G28990 AT3G55240 AT5G02580 BPG2 CGA1 CLPC1 ELIP1 ELIP2 GLK2 GNC GPRI1 LIL3:1 LIL3:2 NTRC PGR7 PP5.2 RR1 RR10 RR12 SAUL1
SHW1 UPM1

GO term: regulation of tetrapyrrole biosynthetic process
Any process that modulates the frequency, rate or extent of tetrapyrrole biosynthetic process.
Identifier: GO:1901463
Synonyms: regulation of tetrapyrrole anabolism; regulation of tetrapyrrole biosynthesis; regulation of tetrapyrrole formation; regulation of tetrapyrrole synthesis
Parent terms: is a regulation of biosynthetic process; is a regulation of tetrapyrrole metabolic process
Regulates: regulates tetrapyrrole biosynthetic process
Child terms with annotated genes: regulation of chlorophyll biosynthetic process (26); regulation of heme biosynthetic process (1); negative regulation of tetrapyrrole biosynthetic process (1); positive regulation of tetrapyrrole biosynthetic process (12)
